Relations of Homo sapiens CCDC168 in curated interaction databases, through Pathway Commons

CCDC168 interacts with ATG16L1 (BioGRID) [PMID 37689310]; BMI1 (IntAct) [PMID 34316702]; CUL1 (BioGRID) [PMID 21145461]; CYBB (BioGRID) [PMID 33961781]; H1-5 (IntAct/BioGRID) [PMID 30021884]; HSPA5 (IntAct/BioGRID) [PMID 30021884]; LINC00839 (BioGRID) [PMID 30631154]; MST1R (IntAct/BioGRID) [PMID 35384245]; NUP43 (BioGRID) [PMID 26912792]; RPS24 (BioGRID) [PMID 34079125]; TMT1A (BioGRID) [PMID 34079125]; USO1 (BioGRID) [PMID 22792062].